# TBX5-21415370-HL-1-MOUSE

Organism: Mus musculus (genes given as human orthologs)
Source: Harmonizome dataset ChEA Transcription Factor Binding Site Profiles
Set type: transcription factor binding site profile
Association: gene-transcription factor binding site profile associations from low-throughput or high-throughput transcription factor functional studies
Measurement: association by data aggregation

Genes (2060):
RAF1, NCS1, TAF4, ANO6, ANGEL1, RBM43, SEMA6A, ST6GALNAC4, ARMC5, ATF3, MYL9, EXOSC9, LPIN1, PIAS2, SEC11A, NFYB, NCOA3, RPS23, IFT54, RPGRIP1L, SMOC1, LIMD1, SLC39A1, NCOA2, CEP152,
IFIT2, GSN, PMVK, TXN, FAM53B, BRD2, SRP19, CHP1, ENAH, PPP1R2, SKIC8, DAPP1, ZNF653, MAPK8IP3, ARSG, TP53I11, ACBD5, ARHGAP31, PCP4L1, VPS28, SDHAF1, MAPDA, EIF3J, MYDGF, TUBA8,
DHRS13, CFAP96, MSH5, RIC8A, GOLGA4, REEP2, TSGA10, DYRK3, FRMD4A, HSD17B14, HDDC3, CDK5RAP2, FOXK1, PIP4K2C, CAPN2, NAA40, TRMT2A, FAM133B, MSANTD4, MAP2K3, USP38, IARS1, GMFB, DEPDC5, KISS1R,
NKX2-5, PLEKHA4, ZCCHC9, SEC24A, ZC3H10, HNRNPU, VPS51, DDX21, CIAO2B, ALAD, PGM3, PDZD8, LIG3, VKORC1L1, SACM1L, IGHMBP2, ARVCF, GSTP1, RASL11A, ZNF787, POLB, EIF4EBP1, TBPL1, AK1, POPDC2,
VRK1, OTUD7B, PTCD2, TANGO6, EML1, STXBP6, OTOF, MIER1, XPC, CRTC1, ESPL1, HPS1, ODAD4, ABHD2, ATXN7L1, PSKH1, PPP1R3B, PSMD4, KPNA2, TMEM132A, SSX2IP, SLC36A4, XRCC5, GTF2E1, P4HB,
UBE2M, R3HCC1L, UCK1, ASPSCR1, AQP3, REEP6, ST3GAL2, PRRT3, HERC5, ARHGEF10, GLYR1, LRRC8B, PACRG, GMIP, ADAMTS15, PHAX, STX8, BLM, KLC2, CCNDBP1, PDK2, SNX11, DNA2, ROGDI, SERTAD4,
TRPC4AP, DRD1, THRAP3, BCLAF1, KRT79, POLR2A, C19orf12, TBC1D19, SLC46A3, SAMD4A, NPL, GFRA3, KDELR3, PDIA5, F10, FILIP1, ZNF142, DDX18, BLOC1S5, FAM171B, MKRN2, FLOT2, TRIM56, KCNE1, ATP6V0C,
ANKRD16, OAZ1, KALRN, PXYLP1, GFOD2, LTA4H, ANKRD13D, MRPL13, PTP4A1, CYP20A1, ARHGAP19, LRBA, PPM1D, FGD5, MOSMO, TTC1, ANKRD46, DSTN, LSM14B, B3GNT1, HIRA, RHBDF2, RPS12, RBM8A, KDM3A,
ATP6V0A2, STIMATE, SERP2, JPH4, CLPTM1, IDH3A, SRC, POFUT2, ZNF316, ACBD3, CADM1, SLC25A30, SIPA1L1, OOEP, NCBP1, ADRA2A, GGNBP2, AGPAT2, AP1M2, AAR2, BRD9, PPM1B, RRAGC, SOCS2, ALDH1A3,
CELF1, SLC50A1, GTF3C2, TRAPPC2L, CEP350, TMEM134, BMP2K, USP4, GFER, RAB14, RNASEH1, EIF2B5, DNAL4, MYO5B, GIGYF2, PREPL, ST3GAL5, NRP2, NDNF, COLEC12, JDP2, VPS9D1, ZNF25, EID3, PACSIN1,
EIF4ENIF1, UBE2E1, TRAF3, PALS1, MRPS33, TPK1, LRR1, ACTR3B, DENND1B, MOGAT1, MEN1, SDK1, RPS17, BAIAP2, PSEN1, PCNX1, FAM163B, PUF60, FAM114A1, MPC2, VWA7, SLC25A22, SNRPA1, HELT, MTHFSD,
SLC31A2, KIFC1, TAF8, KCNJ5, YAP1, TRMT112, SFT2D2, PAIP1, EIF4EBP2, ERN1, COX18, ARIH2, CASD1, RPL41, SPECC1, ABCF1, METTL8, CLDND1, CFAP263, CBY1, MYL7, PATL1, WIF1, ZMYM2, VAMP5,
WDR73, DCTN2, AGFG2, MCRIP2, MAP4K5, SCFD2, FOXN3, YWHAG, UBAP2, CIC, TXNDC12, HS6ST1, TXNRD1, ELAPOR2, NTF4, FLNC, SCMH1, MATN2, PKD1, BICDL2, ANKRD33, AAMP, SNX4, ACOX3, PABPN1,
OLFM1, SSH3, IFRD2, APBB3, ATAD2, VSX1, ITGAV, U2AF1, WDCP, HNRNPC, COMTD1, GABPB1, TMEM229B, FLT3LG, MST1R, ABLIM1, SUGT1, CZIB, GLUD1, EXTL2, ECE2, STX2, VPS26B, ALG5, ACCS,
FKBP4, OPRD1, MRPL15, ANXA2, CAMK1, TBP, PPM1G, NELFE, MRPL52, STAMBP, SFMBT1, GART, RBM39, LTO1, ZSCAN29, CBX7, VMA12, UBE4A, RPL18, HIGD2A, DYNLRB1, ATG13, SPATS2L, UBXN7, ATXN1L,
RPL3L, HOPX, CALM3, PARM1, EVA1B, TTC21B, CTSZ, ATP1A1, KIAA0319L, FETUB, TSC22D4, CDC14B, ZNF276, MEF2B, JOSD2, DISP2, HINT3, TAOK3, HLF, MCOLN1, EIF2B4, ADSL, SLC19A2, GRK4, NEDD1,
DHRS9, TNPO1, BAG2, SUFU, ENTPD3, DGLUCY, LHX1, TRIM68, CCDC71, MBTD1, RHOBTB2, ABI2, SLC37A2, SLC66A1, OTUB2, C11orf58, BUD23, COBLL1, PARD6A, EHMT2, COPS4, CAPZA2, ATP6V1A, LAMB2, NFRKB,
RNASE4, CC2D1B, CACNB1, RNH1, MEF2C, RARA, STAM, GPR3, TMEM126A, HYPK, PPP1R1B, FBN2, PSMB10, DPAGT1, FGFR1, LMOD2, C9orf72, H2AZ2, SLC41A3, WBP11, TSSC4, ZMAT2, TOP3B, GDE1, ACAD8,
MPDZ, REXO2, SARAF, SCAF4, TOB1, MCC, ITGB3BP, TMEM179, RND1, BCAS3, CRTC2, RNF181, TFDP2, CAPN12, CEP295, TTLL13, HNRNPM, UBE2D3, DUSP7, UTP4, ARL1, ICMT, SLC44A5, MEGF9, SIL1,
DIP2B, PALM2AKAP2, SLC23A2, ACP7, FAM20B, AK3, TBC1D10A, TXLNB, CHST12, GATM, IL6, THEM4, VSNL1, ZDHHC4, NLK, ALG6, PKIA, GINS3, RBM38, TXNL1, GALK2, ANKRD55, MGME1, MAP9, KIFAP3,
ZNF563, TIRAP, RAB4B, LRRC10, CYGB, IL11RA, KHSRP, NUP93, ASAP1, ZNF385B, DPH3, NIPA1, GRWD1, MARCHF6, RAB24, ACTN2, LZTS3, SPG7, CLTB, NAMPT, TXNRD2, ABCC10, PNPLA1, MYO1C, NUP153,
BCL2, GTF2F2, PHLDB3, CERS2, KIAA0930, TMEM50A, STX18, TAPBP, CDK6, ZFP36, TCTN1, DDX54, SPTLC1, CDC42EP1, SPAG5, C1QL3, RBIS, CERS5, SLC35B3, TOR1AIP2, RBX1, PAPSS1, EIF5A2, RAB12, ABHD17C,
OSBPL7, MPRIP, ATRAID, DIO1, PPM1E, SH3GL1, TRAP1, ZNF583, TTLL12, GPR155, NABP2, CSNK1E, DGCR8, DICER1, PCNX3, FRAT2, PGPEP1, IPO4, MCFD2, NMRAL1, FRRS1, PLXNB1, CTBS, MIX23, BIVM,
SAAL1, REPIN1, PLEKHG6, DHRS4, DPP7, ANAPC13, SGMS1, SMAP2, BORCS5, AOPEP, HOOK2, KLHL12, F3, WDR11, PRPF6, POLR2I, FBXO38, CMC1, CTTNBP2NL, SEPTIN3, CDC34, SSU72, HEY2, NUDT8, IRF2BP1,
NEDD4, VPS4A, HABP4, ALKBH4, ZBTB48, CRABP1, PEX3, IPO11, B3GALT6, NRCAM, TMEM167A, PIGZ, TXNDC11, P4HA3, NET1, MISO1, FGF8, ERAL1, LHX2, PHF20L1, TIMM23, CCNG2, INTS14, GBP3, HMGXB4,
GGPS1, GET4, NSUN2, ANKEF1, SNX24, SYPL1, GPATCH2L, MAU2, TROAP, SSH1, ZFP90, PPARGC1A, ZNF7, PEX11B, SCAF8, TRAPPC8, MYSM1, INKA2, RAP1GAP, STK36, GMCL1, MED25, CNEP1R1, PRIMPOL, CAPN5,
GRAMD1A, YJU2, UBE2K, CROT, ATG12, EIF4G2, KCNK3, MPIG6B, PRDX6, ZNF184, TFDP1, RSAD1, ACTC1, MTX2, EXTL3, ZNF652, XRCC6, SYT15, WASL, TMEM101, TACC3, SNX5, EPOP, PFKFB2, PUM2,
GAS2, DHDDS, ZNF609, ZNF740, PARPBP, C1orf159, CPSF2, NDUFAF4, SCT, NXPH4, HTT, ADRA1B, ENO2, ZNF451, PIGC, SMG5, KCTD10, FKBP11, ZNF213, TAF2, CSTF2T, AGK, SIAE, ZCCHC14, TMBIM1,
PLGRKT, GLCCI1, VAMP2, TMED1, DDX1, LRRK2, NLRX1, CLN5, HERC2, SMPD3, SRRM1, TTC3, HSP90B1, TM9SF1, RAB37, TSPO, AARS2, FAM3C, CREG1, AGL, PAQR4, TAMALIN, DAZL, DUSP19, RALY,
CRYZL1, ATP13A4, DAAM2, SLC35D4, ILK, ACVR1B, C2CD2L, WWOX, PLEKHG5, CPT1C, ME2, CYLD, LDB1, ETFB, ASIC4, PACS1, PSMB4, XPO1, CLIC4, PER3, PITPNC1, HLA-A, RASSF1, S100A1, MRPL1,
METTL4, FRMD6, TSPAN4, PLA2G2E, MMP11, GRAMD2B, GUSB, SORD, SEC13, ARRDC4, SEC14L3, NKAPD1, TOM1, TRIM17, TTC39C, DRAM2, EPB41L2, GSPT1, SPMAP2L, OTOP2, KDM7A, ZZZ3, SDHA, BUD31, SPMIP4,
PROSER1, TRAPPC11, SELENON, MED1, UBR4, MIEN1, AACS, MTIF2, EHMT1, SNRPD1, FA2H, RCOR2, C7orf57, CDC6, RBM34, TMEM50B, MAP3K12, MDM4, SLC35D2, MTHFD2, DDI2, DLG1, FZD6, EEA1, DNAJB9,
FASN, PAQR6, SMIM24, KLC3, BMPER, MAPK3, NFU1, FHDC1, CEBPG, TRRAP, PSMA5, EPS15L1, SPTBN2, SGPP1, PODNL1, ABCF3, CCDC50, RPA2, IPPK, MAP3K3, NEK9, SRSF7, PPID, SSNA1, LMO4,
NEURL2, TP53RK, NPLOC4, ZFYVE21, RIPK1, PPFIBP1, NUB1, SLC27A1, PTGES3L, ELOVL1, FAM219B, TMEM106C, VARS2, TXNL4A, CARD19, HS3ST3B1, HDAC2, NSUN5, NR2C2AP, LAMTOR3, NPRL2, PVALB, TSKU, RFESD, KATNA1,
BHMT2, SLC6A4, FURIN, PAQR3, PLEKHA3, CHTF18, ARPC3, EXOSC4, TUT7, NRBF2, RABL6, ATP5F1C, VPS25, TUT1, PIAS3, EIF2AK3, AK2, C18orf32, ZC3H12A, TMTC4, ZFYVE16, EGR4, TUBGCP5, MAP1A, GPX7,
MARCHF2, SETD6, TLR5, LIF, RAVER1, SMIM15, AK7, NKTR, MAN1C1, INTS3, DNAAF9, MTMR9, NR3C1, NBR1, POFUT1, IL17RB, NUP214, WRNIP1, PABIR1, LITAF, MDC1, CPT1A, OXR1, C11orf71, YPEL1,
AGPS, GALNT2, LARP7, ATG2A, LYPLA1, FBXO10, METTL15, TRIM25, TAF6, UQCRQ, LMBRD2, NRN1L, MALL, MRPL28, CIB2, HDHD2, IFI35, FOXM1, OAZ2, TBC1D22A, TTL, SNAI2, OGDH, DHX40, SLC39A9,
UBE3D, ECT2, TBC1D1, BNIP2, RREB1, CCDC117, PRND, PLCB3, SAP30, DCTN6, NAGK, ECRG4, RSPO4, LAMTOR1, NBL1, PTPRS, AATF, PODXL, ZSCAN22, SRBD1, MTA2, ITPA, CYP4V2, GAA, ATPAF2,
JMJD8, DDX55, ADGRA3, RCBTB1, C16orf89, WIZ, TMEM192, CHD9, BOD1L1, PFDN5, CEND1, MLLT10, RASSF2, FAAP20, PRPSAP1, SLC26A9, RIPK2, BST2, RTCB, PPP1R14B, RBBP5, PDE4A, SCYL3, USE1, ACTB,
CEP126, FBXW5, SFXN1, PSIP1, RETREG1, NME4, NSL1, PRMT3, TMBIM4, MAPK9, MRAS, TLE6, MFHAS1, HSD17B7, C8orf33, ADAM9, CPEB4, ORMDL3, GRID2IP, GCAT, SBDS, SMIM12, PARD6G, RTN2, DNHD1,
TMEM121, CREBRF, TDRD1, KDM2B, ABHD12, KCNH2, PI4KA, HUNK, OTOA, MOB2, ITGB3, MAST1, INPP5A, DTYMK, NADK, DMTF1, FCSK, MRPL43, KIDINS220, TPP2, AGAP3, SEC22A, IK, PLEKHM2, PODN,
FAM81A, MED16, CUX2, PON2, DERL3, ATP5PO, C15orf40, CENPQ, EDNRA, CCDC142, LRP5, SYVN1, AP1B1, SLC68A1, KHDC4, APPL2, FGF3, GOLGA3, FUT8, ERI3, PON3, BRME1, TJAP1, EIF2AK1, ORC3,
TREM2, NSMCE1, DYNLT4, GHITM, AK5, LIG4, DCBLD2, TTC19, SPIDR, AFF4, PPP2R2D, CWC15, DROSHA, SLC29A1, IP6K2, EME2, CYS1, GNB4, CHIC2, ISL2, NGRN, XPOT, ITGA2B, TIMM17A, TTPAL,
BAG6, ATF4, SLC12A4, ARFGEF2, BRI3, TMEM70, UGGT1, SCYL1, TBC1D32, POLR2J, TCEA3, KIZ, CDV3, BICD1, RAP2A, CLGN, HNRNPUL1, TPRKB, FCHO1, AAMDC, USP42, MINK1, BTG1, ASH2L, GCHFR,
ARMH1, PARP2, DTX3L, RAD9B, RCAN2, DDX23, NOL4L, DNM1, CAVIN1, BTG2, WSB2, PSME2, RRP1, TRNAU1AP, AAK1, TUSC3, SHANK2, YRDC, CENPP, SLC13A2, CHMP4B, BANP, MYO1D, GFM1, EIF2AK2,
LRFN4, LUZP1, LASP1, OXCT1, PCDHGC3, SMYD1, PSRC1, TACC1, ARK2N, EIF4B, PALMD, SRPRA, KIAA0319, MAN1B1, GLRX2, SUDS3, HSPBP1, MYLK3, HTRA2, BMP8A, HARS1, SPART, ABCD4, PRPSAP2, MTUS2,
CNIH1, SEPTIN2, CACFD1, ZC3H8, GDPD5, PFAS, SEMA4B, SCAMP3, ACTR2, SEMA3B, SUMO3, SLC60A1, SRSF3, NFKBIL1, POMK, RXRG, UBXN1, MTOR, CLCN6, CDR2, ANKRD13A, LAMA3, DDOST, MUS81, IRF8,
ZNF281, FBXO22, FMNL3, SLC40A1, GPSM2, SLC22A5, NDUFAF2, IER3IP1, MICU1, PREB, PPP1R16A, SF3B2, ATG16L2, CBX6, CNOT7, ABHD11, DNAJB12, CAPN15, GJA4, TENM3, SIAH1, MCM3AP, VPS4B, MYBBP1A, STK31,
RMND5B, NEK8, STK4, DLGAP4, C1orf216, CRTC3, IL17RD, SH2B3, ZDHHC14, SLC2A4, RPL28, UNC13A, OSBPL11, ITGA6, SENP3, TMEM169, LONP2, PPHLN1, HHAT, SH3D19, RXRB, ANGEL2, UBAP2L, TNRC18, PHF7,
LAMTOR2, KYAT3, PPP1CB, TCF4, AXIN1, SLC13A3, AFF1, TOE1, UBALD2, BBS9, ACYP2, PPIL1, COXFA4L3, NDUFS3, PRAG1, PLEK2, TNFRSF12A, ANKRD37, EPHA8, MIDEAS, ABL1, TMC6, SDAD1, KIF21B, UBB,
SLC25A26, TRIM35, DONSON, SLC25A37, CDC42SE1, SPIRE2, ARID5B, C16orf46, URGCP, IMPDH2, UHRF2, ST14, ARHGAP22, PCSK7, RARB, TRIB3, MICALL1, ADPRHL1, PXK, SSMEM1, PPM1H, MITD1, SLC35E3, PRMT5, RNF40,
PSMD11, POLDIP3, DNM3, TPST1, PSMD8, KLHL31, CAV1, SMC2, ALDH1B1, MED22, DPF1, C19orf47, ETV3, NABP1, IFT140, EFNA3, DNAJB2, PCGF1, NSRP1, PCGF5, LYAR, USP32, IFT74, SNAPIN, PPP1CA,
TMEM107, HAGH, ORMDL1, NOLC1, YARS2, ELOVL4, TAB1, SAXO2, A4GALT, FLRT2, STRN4, AKT2, EIF2B3, INPP5B, FGF18, RHPN2, ANTXR2, TAL2, DEPDC7, CRYAB, SPINDOC, MAN2A2, AGBL2, DYNC2I2, ADD3,
FBXL8, MAN2B2, RGL2, STIL, E2F4, STARD4, LYSET, CHAF1A, ARHGAP33, ARHGAP8, RYR2, CEP41, PITHD1, SNRNP48, ADH5, SMC6, AFMID, TRIAP1, QRSL1, EIPR1, ZDHHC3, LIN52, DOT1L, STARD6, LCOR,
MTERF4, OARD1, SNUPN, ANAPC4, POLA2, SLC12A9, C9orf50, PEDS1, FGF9, CD28, HACD4, LBR, ZSWIM8, CCNL2, RADIL, MGARP, SPECC1L, NDUFB8, PLEC, MAP3K4, ACTRT3, PHYH, DHDH, NECAB1, NSG2,
PPP1R14A, CITED2, RPN1, PTPRU, ATRNL1, IFT88, CCNF, BOP1, EXOC3, CXCL1, LYSMD3, ZNHIT6, POLD4, VPS18, SCRN3, GGT7, TRMT44, FRY, SEMA6C, RTF2, AKT1, DNAJA4, RNF125, DNAJC9, GCC2,
SCO1, ZBTB7A, BPGM, DOCK6, NR3C2, EIF2B1, CLIP3, FN3K, VPS37D, LAMTOR4, GMNN, ANKRD40, CDR2L, SLC25A16, TNFRSF13B, SSBP3, RIMS4, MDP1, NEURL1B, PRMT9, CTCF, ITFG1, THRA, ABCA1, PGD,
TIPE2, ETS1, PPARA, PCBD2, OSGEPL1, SPAG4, ZFP91, SLC67A2, SLC35B2, ARL4A, HMCN2, MALT1, PRSS21, AMPD2, FNBP1, ESPNL, PKIB, TIMM50, SIRT6, DNAJC17, SIKE1, SLF1, FOXP4, USF3, PRPF4,
PSMF1, MTMR10, TIPRL, MOCS2, ARL6IP5, FOSL1, CDNF, ANKRD12, IL6R, LCORL, ALS2CL, LGR4, TLCD3A, MNAT1, HSDL2, ABCD3, SLTM, STAU1, CD55, JTB, ZMYND8, FERMT2, CASTOR3P, AP4B1, PAPOLB,
BDH1, NDC1, HSF2, PTPRN2, CHRND, CD81, UEVLD, PTRH2, C11orf68, OSMR, LTBR, DIS3, ARCN1, CCDC159, NAXD, CXXC1, SLC25A32, MED31, PPARD, PTPRK, PPCDC, ITGB1BP1, ARFIP1, PRSS35, CALR,
RTKN, USP2, ELOB, ARF1, NDST1, XPO7, FBLN7, MXD1, ASB6, LRP8, DAD1, BRPF3, NIPSNAP2, TNFRSF19, RAPGEF4, KPNA6, ZDHHC8, GSTM2, FBXL2, SELENOV, PITPNM2, PMS2, HSP90AB1, FKBP9, ABHD10,
HM13, PAPLN, ANAPC5, TFAP4, COPG1, SMPD2, USP8, PMEPA1, TRIM39, AQP11, SARNP, ATG16L1, FARS2, SARS1, TNFAIP1, RAB13, LUC7L3, SOCS7, HMGXB3, TEX14, AZIN2, BOLA3, MAFF, SUN1, FZD1,
NOA1, GDPD1, OXLD1, GALE, NOTCH1, CACNA1I, DGUOK, TMEM135, DDX52, APMAP, TRAF6, IGDCC4, FASTK, CCRL2, C2orf42, RMI1, NGFR, STARD3NL, PIGO, MAVS, ECHS1, PPIL4, PLAAT3, DEF8, ACOT7,
THBS4, TGFBI, TUBB, KIF9, NLN, NDRG2, LRRC8A, RHOC, PCYT2, ZNF524, CMBL, MGRN1, GNB2, WNT2, ARL5A, SNRPD3, ABCB9, EDN1, WDR24, CLINT1, LACTB2, FAF2, CYBC1, ZBTB9, CYRIB,
SYNGR2, TSPAN13, CDKN1B, CMTM4, KXD1, NMU, ZNF175, GHR, CKS1B, CRACR2B, FKBP8, YDJC, RICTOR, MDN1, CHPF2, BCL9L, CHUK, C17orf75, FNDC3B, MACROD1, LYRM1, IKBKB, ESRRG, PLAAT1, OSTF1,
ATP5MJ, SART1, UBXN6, TSPAN33, SRPK1, SLC7A6OS, ESRP2, TIMM44, COX6B2, HPF1, ZNF428, NWD1, USB1, ZBED5, GALNT18, GAS2L1, RAD51, CCDC69, ELP5, C5orf63, CYP26B1, EPHX3, TAF1C, LIAS, ELF5,
SOD2, TPCN2, ATP6V1B2, KNTC1, TEAD2, ARL2BP, FBXL13, ABAT, ARHGAP24, KIF5A, GRIK3, GIPC1, FGF22, TET3, TMPO, SEPTIN7, B4GALT7, MAPK14, NFE2L1, VPS52, SERPINB1, ACBD4, DIPK2A, STEAP1, ACAP2,
PSMB7, TNFAIP8, SNAPC1, GPN1, AXIN2, AFG1L, DDX5, KTN1, RGCC, VPS33B, HAUS5, AARSD1, MICALL2, TCEA1, GNL3, ARL13B, NBAS, STYXL1, NDUFA11, FMNL2, PPIC, DDX39B, ZNF189, WBP1, CNOT10,
PNMT, SPATS1, HELLS, SMC3, SMG6, PIGQ, ICAM1, MRPL17, PSPH, MEF2D, DENND4A, FSTL3, USP46, GATD1, HAS3, FIRRM, CPM, NUTF2, PLEKHG1, STAU2, NDUFV3, POT1, DENND10, RAP1B, CACNA2D3,
LLPH, TMEM128, SAMD14, SPATA24, RUNX1T1, PIP4P2, DLK2, PITRM1, TMEM45B, CTSD, DDX17, FAM91A1, BYSL, CLDN12, MORC3, PRDM5, HES5, EZH2, CHP2, LMO7, ADPGK, MFN2, ADORA2A, FAM161B, TTC13,
WNT9B, PSMD5, ZHX3, YIPF5, BIRC5, DLX4, C2CD5, SUGCT, MGP, DTWD1, GOPC, CFAP20DC, TSPAN15, PIGG, SPOPL, SPINT2, COQ2, ZKSCAN3, ETAA1, SCARF2, AFAP1, GDF1, CCN5, RBM19, AP1M1,
PARN, CHEK2, RIN1, VPS33A, KCTD8, RTN4, DST, IMPACT, PEX19, MVK, CTSH, GABPB2, CAMTA2, ATP11A, NOMO1, HMOX1, BAK1, SLC16A10, E2F6, PPIA, RTN4RL1, SLC17A5, WRAP53, PTK2, ABHD6,
ELP2, SLC24A2, ERBB2, CD72, PGGHG, KDM4C, SESN3, YIF1A, GNA14, RASGRP3, PNKD, PRKCE, CANT1, WDFY1, TULP3, PYM1, GMDS, RPL23, WDR3, ASCC2, ING3, ACVR2B, TTC39A, SEPTIN14, TIMM8B,
SMARCC1, CAB39L, ALDH2, PSMD6, PFKP, GTF3C6, COA8, JAK3, CPSF4, ECD, NDUFC1, DUSP12, PLCL1, ACER2, TM9SF3, TTC32, SCLT1, ROCK1, MPHOSPH8, URM1, DVL3, FAM53C, TANC1, FBXO43, ATXN3,
CBFA2T3, ATP6V1E2, MEIS2, SLC20A1, RPLP2, FSD1L, RSRC1, RFT1, IL20RA, TLE5, CHCHD1, ZFAND4, SULT4A1, ARID3B, WDR54, CPLX3, DBF4, NUDCD1, SRSF9, TMEM216, PIGV, HEATR5A, MMS19, DIMT1, ATP13A2,
TCP11L1, GUCD1, THOP1, G2E3, SCG5, CFAP206, ERCC5, FOXO3, HCRTR1, NDUFB6, TEX12, CCND3, SH3GLB2, TYK2, SNX33, LRRC27, CCDC126, PIK3R1, COQ8A, GOT2, KLHDC8B, TMEM120B, METAP1D, PPP2R5D, THAP7,
HERC1, CIAPIN1, PLRG1, ETF1, XPO6, SPG11, C3orf38, SLC48A1, TMED5, LDHA, CCNO, RALGAPA2, CASZ1, COMMD7, CS, FAM174A, GAMT, NAE1, CCT7, TSLIG3B, PSME4, ARPC5L, ZNF212, ILKAP, GLIS1,
FKBP1A, HCN1, KRT18, TM7SF2, COPRS, CDK11B, KLF11, DYNC2I1, ITPK1, GALNT4, RNF185, DDA1, KRTCAP2, NUF2, DES, RAD51D, GABARAPL2, YIPF3, RECK, C3orf52, RCAN3, ACP6, LARP1B, EDEM2, SEC11C,
LARP4, CFAP69, GK5, ZNF546, GGA3, ICE2, KLF13, ZMYND12, LLGL1, PHKG1, TADA2A, KLHL2, CADM4, GPAA1, TOMM22, SLC2A6, TAX1BP3, CYB561A3, POLR3G, SPTBN1, WDR20, NUP88, REXO4, PPP2CA, NIBAN2,
FAM219A, COL18A1, MLLT3, ATP6V0A1, UCP2, ENGASE, ELOA, KCTD9, B4GALNT2, LIMD2, TMEM151A, TSPAN18, STAMBPL1, ZKSCAN8, SNAI3, LIPE, PELO, SAXO6, CEP97, DUT, STXBP2, KANSL1L, MIEF2, SELENOW, MSL2,
CLASP1, P2RX5, ATP5PF, RBM42, ZNF511, AHNAK, MON1B, APAF1, SLC37A3, STARD13, API5, ALKBH5, ARHGAP11A, MAPK8, FPGS, COMMD5, MIER3, AXL, MCCC2, CNIH4, MIIP, GATB, TERF2, TMEM170A, POLR1E,
CHMP6, SDC1, WDR41, PDSS1, ERCC2, RPL22L1, RSU1, TTC9C, LRRC58, PRPF18, PLEKHB2, DGCR6, FZR1, HEATR5B, CCNJL, CDC26, SH3BGRL2, FAM135A, HYAL2, FBXL20, VCPKMT, CDC42, HOMER3, NFYC, ARHGEF1,
NXT1, LRRC8D, SOX6, PPIF, FANCD2OS, ARAP1, GPSM1, TMEM33, CDCA7, STAT3

Study: PMID:21415370
